transporter activity
Nakaseomyces glabratus CBS 138, Gene Ontology annotations

Enables the directed movement of substances (such as macromolecules, small molecules, ions) into, out of or within a cell, accross or in between cells.

Identifier: GO:0005215
Parent terms: is a molecular_function
Child terms with annotated genes: transmembrane transporter activity (174); lipid transfer activity (1); intramembrane lipid carrier activity (6); protein transporter activity (1)
Aspect: molecular function
Evidence codes: IEA electronic annotation

Genes annotated directly: enables, IEA (12):
CAGL0J01870g CAGL0H04477g CAGL0A00517g CAGL0M11308g CAGL0G06270g CAGL0L01419g CAGL0L11814g CAGL0L00715g CAGL0I04312g CAGL0G08085g CCC2 PMA1

Further genes annotated to more specific terms (173):
ADP1, AQR1, AQY1, ATM1, ATP16, ATP6, ATP7, ATP8, ATP9, AUS1, AUT4, CAGL0A00737g, CAGL0A01133g, CAGL0A01221g, CAGL0B02079g, CAGL0B02343g, CAGL0B04433g, CAGL0C00231g, CAGL0C01287g, CAGL0C01771g, CAGL0C04631g, CAGL0D01056g, CAGL0D02640g, CAGL0D02662g, CAGL0D04048g,
CAGL0D04422g, CAGL0D04774g, CAGL0D05720g, CAGL0E01353g, CAGL0E01507g, CAGL0E01617g, CAGL0E01969g, CAGL0E02035g, CAGL0E03355g, CAGL0E03982g, CAGL0E04004g, CAGL0E05346g, CAGL0E05940g, CAGL0E06006g, CAGL0E06204g, CAGL0E06468g, CAGL0F00209g, CAGL0F04499g, CAGL0F05401g, CAGL0F07293g, CAGL0F08987g, CAGL0G02453g, CAGL0G03619g, CAGL0G04081g, CAGL0G04433g,
CAGL0G07337g, CAGL0H00440g, CAGL0H00847g, CAGL0H02255g, CAGL0H03399g, CAGL0H03938g, CAGL0H04191g, CAGL0H05489g, CAGL0H05533g, CAGL0H07023g, CAGL0I00286g, CAGL0I01562g, CAGL0I03872g, CAGL0I05280g, CAGL0I05566g, CAGL0I05720g, CAGL0I07447g, CAGL0I07865g, CAGL0I09086g, CAGL0I09108g, CAGL0I09702g, CAGL0I09724g, CAGL0I09746g, CAGL0J00363g, CAGL0J00407g,
CAGL0J00495g, CAGL0J00627g, CAGL0J01375g, CAGL0J04114g, CAGL0J08294g, CAGL0J09306g, CAGL0K02409g, CAGL0K02651g, CAGL0K04367g, CAGL0K04565g, CAGL0K05577g, CAGL0K06809g, CAGL0K07073g, CAGL0K07392g, CAGL0K12716g, CAGL0K12760g, CAGL0L02519g, CAGL0L03498g, CAGL0L04378g, CAGL0L05126g, CAGL0L08052g, CAGL0L09207g, CAGL0L10868g, CAGL0L12342g, CAGL0M01078g,
CAGL0M01672g, CAGL0M03003g, CAGL0M04147g, CAGL0M04301g, CAGL0M07249g, CAGL0M08250g, CAGL0M08426g, CAGL0M09647g, CAGL0M10549g, CAGL0M13233g, CAN1, CCH1, CDR1, Cgai1, Cgai2, Cgai3, CNH1, COX1, COX2, COX3, CYN1, cytB, DTR1, DUR31, ENA1,
FCY2, FCY21, FLR1, FLR2, FPS1, FPS2, FTH1, FTR1, GIT1, HXT1, HXT14, HXT3, HXT4, HXT4/6/7, HXT5, HXT6/7, MDL1, MMT2, MUP1, PDH1, PDR12, PHO84, PXA1, PXA2, QDR2,
ROA1, SIT1, SMF3, SNF3, SNQ2, STE6, THI7, TNA1, TNR1, TNR2, TPN1, TPO1_1, TPO1_2, TPO3, TPO4, TRK1, VHT1, VMA1, VMA13, VRG4, YBT1, YCF1, YOR1
